Organism: Homo sapiens
Source: Harmonizome dataset PFOCR Pathway Figure Associations 2024
Set type: pathway
Association: protein-pathway associations extracted from figures in published literature
Measurement: association by literature curation

Genes (17):
SDHB, IDH2, IDH1, HK2, ACO2, FH, PDHB, SDHA, MDH1, ENO2, SUCLA2, ENO1, GPI, LDHA, ACO1, CS, LDHB

Set: PMC11123998__F5
Supplementation influences the metabolic reprogramming of cumulus cells in aging ovarian patients (Pathway Figure Optical Character Recognition, )
Study: PMC11123998
Link: https://pfocr.wikipathways.org/figures/PMC11123998__F5.html
